# phosphorylation

Organism: Bos taurus
Source: Gene Ontology annotations
Aspect: biological process
Evidence codes: ISS sequence or structural similarity; NAS non-traceable author statement

The process of introducing a phosphate group into a molecule, usually with the formation of a phosphoric ester, a phosphoric anhydride or a phosphoric amide.

Genes annotated directly (1):
- S100B (S100 calcium binding protein B): involved in, NAS PMID:11264299

Genes annotated directly: involved in, ISS (5):
- COQ8A (coenzyme Q8A)
- LIMD1 (LIM domain containing 1)
- PANK3 (pantothenate kinase 3)
- TNK2 (tyrosine kinase non receptor 2)
- TOLLIP (toll interacting protein)

Further genes annotated to more specific terms (38):
AAK1, CAMK2B, CAMK2D, CDK1, CDK10, CDK2, CSNK1A1, CSNK1B, CSNK1D, CSNK2A2, DGKA, DGKD, DGKE, DGKG, DGKI, DGKQ, DGKZ, FYN, GALK1, GALK2, GLYCTK, GNPTAB, GNPTG, IGF1R, LIMK2,
MAP3K7, PCK1, PKN1, POMK, PPP4C, PRKACB, PRKRA, RBKS, RPS6KB1, STK10, TKFC, VRK1, YWHAZ

Identifier: GO:0016310
Parent terms: is a phosphate-containing compound metabolic process
Child terms with annotated genes: protein phosphorylation (24); lipid phosphorylation (7); carbohydrate phosphorylation (7)
